Organism: Homo sapiens
Source: ChEA3 tissue library, innate immunity
Content: genes co-expressed with the factor in samples of this tissue

Co-expressed genes (300):
UGT2B7, SPAAR, IGHG1, RP11-295B17.6, P2RX5, TMEM154, LMNTD1, MIA2, CTD-3145H4.1, IGHV3-53, DUX4L37, CD79B, DHFR2, AC002075.4, TNFRSF13C, PNLIPP1, AC013474.4, RPS4XP9, USP17L7, MT1P3, CTD-2036J7.1, ACTG1P22, DEFB135, RP11-645C24.6, RP11-60E8.3,
RP11-98D18.7, AC002519.6, H1-9P, EVX2, RPEP4, RP11-147L13.7, RPL7AP2, HMGB1P9, AC019109.1, AC074338.4, RP3-370M22.8, RP11-67P15.1, RP11-793H4.1, OACYLP, AC005776.1, ZNF807P, AKAP19, AC098831.4, AC107081.1, RP11-391L3.5, USP17L23, RPEL1, KLHL31, CTD-3233P19.8, RP11-1212A22.7,
RPL5P3, SUSD5, EIF3LP2, ITPRID1, RP11-190C22.1, RP11-539G18.1, ZFP37, SHISA8, RP11-763B22.7, ADAMTSL2, SGCA, PFN1P3, RP11-342M3.2, PCDHGA7, RP11-193H5.8, RP11-111F5.2, RPL23AP2, RPL21P7, POU5F2, SSPN, TMEM210, HSFY1, RPL23AP3, IFNWP2, ULK4P2,
AC108938.5, ZNF813, RPL12P29, CCDC192, RP3-399J4.4, BRI3BPP1, RP11-420K14.6, JMJD7-PLA2G4B, CHIAP2, BMS1P16, TACR1, SLC4A9, TNPO1P1, IGHVII-23-1, TLR9, DUX4L50, ZNF587P1, AKR1B10P2, UGT1A7, SDR16C6P, ABCB11, RP11-1023L17.1, SHC1P2, AC009967.3, C19orf44,
TRIM60P18, PLGLB2, MESP1, FTLP10, SLC38A3, C1orf210, RP11-44M6.3, SSX5, FBXL4, ZNF75D, RPL21P39, ADH6, DCHS2, RP11-311P8.2, MGAT4EP, ELMOD3, TMSB10P1, TEKT3, GPR18, CCDC141, BHMT2, IMPG2, KATNB1, RP11-566K19.12, SLC25A26,
DAAM2, USP26, MS4A10, RP11-23E10.4, NPM1P34, HMCN2, SELE, RP11-889L3.1, CYP8B1, RP11-365F18.3, SLC35C1, RPL21P122, RPL21P33, FGF22, FAM163A, LBH, SULT2A1, IGHV1-24, ZNF570, RP11-367G18.2, COL9A1, RPL7AP30, FRMPD3, RP11-687F6.4, TTN,
INSC, AP1G2, RHOXF2, CELA3B, GPR4, MUC21, ZNF454, RP13-93L13.2, MPP4, CCDC73, FTLP6, GRM7, AP4B1, RPL9P7, ASMT, BARX2, RP11-219A15.1, TSSK3, AKR1D1, RPS11P5, USP17L2, RP4-701O16.5, CTSLP2, AC012454.4, SOWAHD,
ZNF662, RP11-318G8.2, NTN5, TLR10, PALS2, TECRL, AC009487.6, TSSK2, TOE1, PDK2, TMPRSS11BNL, ST6GAL1, RNF216P1, RP3-393P12.1, TMEM40, ABCA17P, SMARCAL1, HRG, IGHGP, AC063976.7, SIM2, RP11-179A10.2, ERMARD, B3GLCT, CDKL1,
RP11-638I2.10, PFN1P2, RP11-692N5.2, ACYP1, RPL10P3, PVRIG, RPL21P135, NIF3L1, DNAH12, SLC1A1, EEF1A1P3, PLGLB1, RP4-635E18.9, CYP2B6, TTC27, RP5-1000K24.2, AL356289.1, TEX35, YBX1P10, TRBJ2-7, CCDC81, LYPD6B, TERB2, RP11-927P21.5, HTR3B,
RAD9B, FBXO40, CTSE, DUX4L19, GP2, MAP3K15, NR2C1, RP11-351I24.3, CDNF, AC006386.1, AC012005.1, DBNL, SLC22A25, PRMT8, RP11-177B4.1, SLC41A3, CTD-2206N4.4, RP11-849H4.2, ATP6V1G1P7, CD19, UBE2Q2P2, HMGN1P10, NUGGC, RP11-680E19.1, RP11-313J2.1,
CLDN10, RPL7P44, SACK1C, WNK4, CROCCP2, DPH6, TXK, RNF222, CHMP4C, ZNF724, NIPSNAP3B, PAX5, RP11-1305N21.3, CSTF2, IGFL4, ZNF208, STPG1, DYNC1I1, CD79A, EDRF1, RP11-483G21.3, SLCO1A2, FCRL1, CFAP299, RP3-449O17.1,
KRT18P41, FAM106A, MAST3, LINC00674, SLC22A9, CRTC3, CTCFL, SIPA1L3, TERB1, KLK7, EFHC2, MEF2C, CLLU1, RP11-6B6.3, KBTBD12, AGBL1, KIAA1755, SLC26A8, DNAH9, ZNF571, DHRS12, CPB1, KLC3, BP-21201H5.1, ZNF415

Transcription factor: SCML4 (Scm polycomb group protein like 4)
